Organism: Xenopus laevis
Source: Gene Ontology annotations
Aspect: biological process
Evidence codes: IEA electronic annotation

Genes annotated directly: acts upstream of or within, IEA (10):
b3galt6.L, b3galt6.S, b3gat3.L, b4galt7.L, b4galt7.S, hs3st1.L, hs3st1.S, hs3st1l.L, hs3st1l.S, tgds.S

Further genes annotated to more specific terms (4):
- has1.S (hyaluronan synthase 1 S homeolog)
- has2.L (hyaluronan synthase 2 L homeolog)
- has2.S (hyaluronan synthase 2 S homeolog)
- has3.S (hyaluronan synthase 3 S homeolog)

GO term: glycosaminoglycan biosynthetic process
The chemical reactions and pathways resulting in the formation of glycosaminoglycans, any one of a group of linear polysaccharides composed of repeating disaccharide units.
Identifier: GO:0006024
Synonyms: glycosaminoglycan anabolism; glycosaminoglycan biosynthesis; glycosaminoglycan formation; glycosaminoglycan synthesis
Parent terms: is a aminoglycan biosynthetic process; is a glycosaminoglycan metabolic process
Child terms with annotated genes: hyaluronan biosynthetic process (4)
